GO term: piP-body
Species: Drosophila melanogaster
Database: Gene Ontology annotations
Description: A P granule that contains the PIWIL4-TDRD9 module, a set of proteins that act in the secondary piRNA pathway.
Identifier: GO:0071547
Parent terms: is a P granule
Aspect: cellular component
Evidence codes: IBA biological aspect of ancestor

Genes annotated directly (1):
- mael (maelstrom): is active in, IBA
